Organism: Homo sapiens
Source: Harmonizome dataset HMDB Metabolites of Enzymes
Set type: metabolite
Association: protein-metabolite associations by manual literature curation
Measurement: association by literature curation

Genes (34):
APOA1 MGLL MOGAT2 APOA5 LIPF PNLIPRP1 LIPE CD36 CPT1A PNPLA3 PLB1 LIPG LIPC MOGAT3 SLC27A1 LPL APOB CES1 APOE APOC3 CEL LIPA CETP P4HB MTTP
DGAT2 CPT2 DGAT1 PNLIP PNLIPRP2 APOA4 PNPLA4 MOGAT1 CPT1B

Gene list: TG(20:2n6/16:0/22:4(7Z,10Z,13Z,16Z))
Link: http://www.hmdb.ca/metabolites/HMDB53294
